perinuclear
Homo sapiens, Harmonizome dataset Phosphosite Textmining Biological Term Annotations

Set type: biological term
Association: protein-biological term associations by occurrence of biological term in abstracts of publications describing phosphosite on protein
Measurement: association by text-mining

Genes (65):
FHOD1, RASSF1, TP53, PAM, PRKAA1, PRKCE, CEBPB, PRKCZ, LMNA, NOS3, CANX, GFAP, RALB, CDK5R1, PRKCA, MAPK1, NR3C1, ELK1, PLIN1, GRID2, PRKCD, RPS6KB1, RACK1, CCR5, MYL12B,
VIM, STAT3, AKT1, PTK2, ACACA, KCNJ10, SRC, SNX18, RPS6KA2, WWTR1, MAPK3, INPPL1, AQP2, PPP1R12A, BRCA1, KRT8, TUBGCP6, LMTK1, RHOT2, STAT1, LRRK1, CCAR1, SYN2, PITPNA, NCF1,
DRD1, BAD, EIF4EBP1, SIAH2, ALOX5, SMPD1, GJA1, PLA2G4A, RAP1B, RHOT1, PRKCB, CDK5R2, NUMB, AKTIP, AVPR2
